Transcription factor: ZNF804B (zinc finger protein 804B)
Species: Homo sapiens
Database: ChEA3 tissue library, liver
Content: genes co-expressed with the factor in samples of this tissue

Co-expressed genes (300):
POTEA PSG11 RP11-104C4.6 MTND3P13 SEPTIN14P1 MTCO2P31 GRM1 MTCO3P31 AIFM1P1 MTATP6P31 NF1P2 SLC9A3P2 PGAM4P2 HNRNPA1P17 GM2AP1 SLC7A15P NF1P9 KRTAP26-1 UBE2CP4 OR5A1 MSANTD2P1 PNPT1P2 RP11-162D9.1 FABP5P10 BDP1P
TAAR9 POTEB RP11-598F17.2 BIRC8 SLC66A2P1 RP11-321E2.6 DPPA5P1 MTND4P2 OR6C5P CYCSP8 RP11-1114A5.6 ECM1P2 SIGLEC28P RP11-228G3.1 AC096553.5 RP11-429P7.1 VDAC2P1 OR4D5 C1orf87 OR11G2 MTND4LP2 RP11-101B14.4 YME1L1P1 TRBV21OR9-2 RP11-59E19.3
RP11-529A4.15 MTND6P20 RPS27P5 RP11-429O2.1 MTCYBP20 FABP3P2 OR51N1P VN1R79P SALL4P5 SLC25A5P9 RP11-629P16.1 OR8S21P RP11-723C11.2 BCAR1P1 CTC-360J11.7 RP11-1217F2.20 RP11-126F18.2 RP11-96J19.4 RFPL4AP3 PSAT1P4 RP11-399D15.1 IMMP1LP2 SLX9P3 OR4U1P ACTL7B
AF121897.4 TMEM114 U66059.29 RP11-313I2.8 RPL12P39 VN1R74P EEF1DP8 RP11-72M10.7 EIF1P2 NDUFS5P5 CTD-2315A10.2 AC092628.3 HMGN2P13 PPIAP27 CCND3P2 NEUROG1 RP11-60C6.3 SPAG11B RP1-140K8.3 PRELID3BP8 MTND3P10 RP11-737G21.1 RP11-359B20.1 RP11-651J20.1 RPL23P11
MRPL45P1 PSMD12P1 OR4K2 CENPIP1 RP11-803A13.1 TUBB8P8 RPL31P59 OR6S1 RP5-1053E7.2 RP11-195C7.2 CFL1P8 RP11-96K14.1 HNRNPKP5 RP11-573G6.2 RP11-748H22.1 SDAD1P3 BCRP5 PGBD4P8 IGHV3OR16-6 RP11-66N5.2 GPR151 AC098614.1 CUL1P1 RP1-69B13.2 RP11-959F10.4
DEFB108B RP11-557F20.2 NDUFA5P10 CTC-278L1.1 RP11-626K17.5 PRDX2P1 GRAMD4P2 MRPL2P1 TARDBPP2 EEF1DP6 RP11-702C7.1 H2BC1 RPL23AP73 CYCSP1 CTD-2313N18.8 RP11-707M1.1 TBC1D3P7 RP11-244F12.1 RPSAP40 PRSS59P NMBR DPRXP5 RPSAP43 RP13-977E11.1 CNGA4
IL36A RP11-325K19.2 RPP40P1 AC104651.2 OR9A3P SIGLEC18P RP3-477M7.6 RP11-458F8.3 RPS20P23 TXNP1 OR10AD1 MTND3P2 USP8P1 MTND2P23 FAM197Y6 LYPLA1P3 IGLJCOR18 RP11-439A17.5 RP11-321A17.3 VPS35P1 RP11-123C5.5 SLC25A51P3 RP11-247I13.6 RP11-216L13.16 CELA1
RPS10P18 CTD-2552B11.3 WFDC9 AP000648.3 OR6M1 RP11-446H18.1 RP3-450M14.1 MEP1AP4 OR2AJ1 H4C7 RPS4XP8 RAP1BP1 RP1-69E11.3 AC002553.4 PTMAP3 OVCH1 DLEU7 NMNAT1P5 TRBV26 RP11-731C17.1 RP11-140C5.3 TLK1P1 CTD-2146O16.1 AC015922.5 HMGN1P18
TRBV20OR9-2 FCF1P3 RP11-147I11.1 RP11-389O22.5 AC020983.5 MTATP6P27 RP11-137N23.1 PSMD4P1 H2AC2P IFNW1 KRTAP11-1 RP11-597A11.4 AC079834.1 VSTM2B H2AC1 RP11-406H23.5 RPL30P13 AKR1B1P6 AC087499.7 NXNP1 COQ10BP2 CTD-2528L19.4 RP11-466G12.3 RP4-539M6.18 NOX3
MTND4LP14 SMPD4P2 RP11-1277H1.3 CD200R1L ZNF728 CH507-236L23.5 RP11-8P13.1 ARL6IP1P1 EXOC5P1 GAD2 BUD13P1 ARMH2 RP11-393K19.1 RPL30P7 PHB1P10 RP11-435P24.2 CTC-463N11.1 OR13D3P TRBV4-3 RPL17P33 ASS1P10 RP11-19G24.2 GGT8P RP4-635A23.3 FAM197Y7
RP11-288C17.1 AC092646.2 TRBV25-1 OR4A19P MTND4P14 C10orf53 CTB-47B8.4 TMEM196 RP5-891H21.5 ENPP7P5 DUX4L18 FMO11P RP11-30P6.1 TMPRSS7 RP4-576H24.2 DEFB122 RP1-34B20.19 OR51D1 UBDP1 OR5T3 SPATA31E2P GRXCR1 PRR20C OR9A1P BX072566.1
C1orf141 TMSB4XP2 HSD17B7P1 OR10R1P AGGF1P4 CH17-223I5.1 SLC35F4 RP11-445N18.3 HCFC2P1 RP11-154D9.1 RPA2P1 RP11-216N21.1 MYCLP2 RSU1P1 RP11-483E23.9 RP11-465I4.3 MTCO3P10 ZNF705G FTMT AE000660.21 AC062022.1 RPL19P11 MTCO1P46 NLRP13 KRTAP13-1
